Therapeutic Target Database, successful target

Drugs by highest clinical status
Approved: Sulfaphenazole (modulator)

Function: In liver microsomes, this enzyme is involved in an NADPH-dependent electron transport pathway. It oxidizes a variety of structurally unrelated compounds, including steroids, fatty acids, and xenobiotics. This enzyme contributes to the wide pharmacokinetics variability of the metabolism of drugs such as S-warfarin, diclofenac, phenytoin, tolbutamide and losartan. Cytochromes P450 are a group of heme-thiolate monooxygenases.
EC number: EC 1.14.14.-
Class: Paired donor oxygen oxidoreductase
Synonyms: Cytochrome P450 PB-1; Cytochrome P450 MP-8; Cytochrome P450 MP-4; Cytochrome P450 2C9; Cytochrome P-450MP; Cholesterol 25-hydroxylase; CYPIIC9; CYP2C10; (S)-limonene 7-monooxygenase; (S)-limonene 6-monooxygenase; (R)-limonene 6-monooxygenase
Gene: CYP2C9
Target: S-mephenytoin 4-hydroxylase (CYP2C9)
